# GATA1 (GATA binding protein 1)

Organism: Homo sapiens
Source: ChEA3 tissue library, colon
Content: genes co-expressed with the factor in samples of this tissue

Co-expressed genes (300):
PHOSPHO1, GYPC, S1PR4, C11orf21, DPEP2, TSPAN32, FGD3, OLIG1, HBQ1, SAP25, PTCRA, CORO1A, GZMM, BIN2, ADAM8, SLC25A37, R3HDM4, ICAM3, TBC1D10C, RP11-1094M14.8, PSTPIP1, GPSM3, MYL4, FUT7, FBXO7,
MLC1, FKBP8, WAS, NFE2, NCF1B, MYO1F, TRGC1, ARMH1, RAB37, OSCAR, TRAV14DV4, RGS14, CTSW, TRBV7-9, TRGC2, TREML1, RNF166, MATK, ABTB1, CCR3, MYO1G, FGR, FAM78A, PIK3CD, NRGN,
TBX21, PLCB2, FMNL1, APBB1IP, FGFBP2, FCRL6, RGS19, ARHGAP45, ARHGAP30, NCF1C, LCK, KLRF1, RASGRP2, OR2W3, CD37, SELPLG, LRRC25, GP9, TRAF3IP3, ARRB2, S1PR5, LIMD2, ITGB2, TRBV4-1, SH2D1B,
LST1, PTPN6, FRAT1, SPI1, TMEM71, LY6G6F, PPBP, C16orf54, ITGAL, C19orf38, TRBC1, TUBB1, NCF2, ITGAM, ARHGAP25, OR52K3P, ARHGAP9, CYTH4, ITGB7, LSP1, PRAM1, GLT1D1, KLRK1, SASH3, PPM1M,
YPEL3, LAT, ATG16L2, CFP, NFAM1, DEF6, KCNAB2, LTB, TRDC, AGER, CRIP3, RASGRP4, GRAP2, DOK2, LYL1, RASAL3, ARHGDIB, TRAV12-1, EOMES, CMTM2, ACRBP, ARHGEF1, RP4-669L17.8, CX3CR1, NCF1,
VSIR, CD6, RGS18, HLA-C, CD8A, RIN3, CDC42SE1, ALOX5, ANKRD13D, TRBC2, SIGLEC5, HCK, RIPOR2, LILRA2, TRBV21-1, ZNF467, CLEC12A, PRSS57, SEPTIN1, CD3D, TRAC, VSTM1, TRAV8-4, TRAV6, CTD-2545M3.6,
LPAR2, TRBV7-3, STK10, SLC46A2, IL2RB, SIPA1, TRAV8-1, CCM2, GIMAP1-GIMAP5, TRAT1, CLC, LRCH4, MAL, ITGA2B, GMFG, MNDA, RAC2, PCP2, TRAV21, TRBV6-6, ZDHHC18, PARVG, VAV1, HK3, LINGO3,
KLF1, CD8B, HVCN1, ACAP1, HBA2, SELL, FES, GZMH, TREML2, TRBV6-1, CAMP, FCMR, JAML, TCF7, TRAV12-2, PADI4, THEMIS2, ARAP1, GIMAP7, P2RY8, PVRIG, FPR1, MAP3K7CL, ADGRE5, DDX11L10,
IGHD, PGLYRP1, CDKN2D, GPR25, LILRA6, ARHGAP4, HCLS1, CD7, HLA-E, PILRA, MOB3A, EVL, CXCR1, SIRPB2, TRBV10-3, SUSD3, CSK, CORO7, HBM, FOLR3, GAPT, SIRPB1, HRH2, TMC8, PRKCB,
CXorf65, NLRP1, ADGRE3, NCF4, CD3E, RP11-34P13.15, FCGR3A, RP11-330H6.5, CD40LG, TRGV10, PTPRCAP, SEMA4D, XKR8, GIMAP4, P2RY13, TRBV18, GPR27, SH2D3C, GP1BB, TIPE2, AHSP, CPPED1, CERKL, FRAT2, CD300A,
TRGV9, CLEC12B, LLNLF-173C4.1, FYB1, LAPTM5, LILRA1, CD48, CLEC4A, RP11-321E2.5, CD300C, FCN1, HEMGN, RHOG, IRF5, VNN2, SLC25A39, ADGRG3, NME8, ITGAX, PIK3R5, LAT2, ABCA7, ZNF671, KLRC4-KLRK1, CXCR2,
LCP1, AKNA, CD53, EVI2B, IL17RA, ALOX12, TRBV7-7, SIGLEC9, GCA, LILRB3, CCR7, FCHO1, CD247, EVI2A, SHKBP1, BCL11B, SH2B2, GLIPR2, TRBV19, CSTA, GAB3, AGAP2, CD79B, HBB, TRBV12-4
